# basement membrane (GO:0005604)

Organism: Mus musculus
Source: miEAA, GO Annotations indirect mature

microRNAs (167):
mmu-let-7b-5p, mmu-miR-106a-5p, mmu-miR-106b-5p, mmu-miR-1187, mmu-miR-1192, mmu-miR-1198-5p, mmu-miR-1199-5p, mmu-miR-124-3p, mmu-miR-126a-3p, mmu-miR-126a-5p, mmu-miR-128-3p, mmu-miR-129-5p, mmu-miR-1298-5p, mmu-miR-130a-3p, mmu-miR-130b-3p, mmu-miR-132-3p, mmu-miR-140-3p, mmu-miR-141-3p, mmu-miR-142a-3p, mmu-miR-143-3p, mmu-miR-145a-5p, mmu-miR-146a-5p, mmu-miR-149-5p, mmu-miR-150-5p, mmu-miR-15a-5p,
mmu-miR-16-5p, mmu-miR-17-3p, mmu-miR-17-5p, mmu-miR-181a-5p, mmu-miR-181b-5p, mmu-miR-181d-5p, mmu-miR-1843b-5p, mmu-miR-185-5p, mmu-miR-1897-5p, mmu-miR-1898, mmu-miR-18a-5p, mmu-miR-190a-5p, mmu-miR-1929-5p, mmu-miR-1934-5p, mmu-miR-1947-5p, mmu-miR-1949, mmu-miR-1955-3p, mmu-miR-199a-3p, mmu-miR-199a-5p, mmu-miR-199b-3p, mmu-miR-19a-3p, mmu-miR-19b-3p, mmu-miR-1a-3p, mmu-miR-1b-3p, mmu-miR-200a-3p,
mmu-miR-204-5p, mmu-miR-206-3p, mmu-miR-20a-5p, mmu-miR-20b-5p, mmu-miR-211-5p, mmu-miR-2136, mmu-miR-217-5p, mmu-miR-21a-5p, mmu-miR-221-3p, mmu-miR-223-3p, mmu-miR-23a-3p, mmu-miR-23b-3p, mmu-miR-24-3p, mmu-miR-26a-5p, mmu-miR-27a-3p, mmu-miR-27b-3p, mmu-miR-291b-3p, mmu-miR-297a-5p, mmu-miR-297b-5p, mmu-miR-297c-5p, mmu-miR-29a-3p, mmu-miR-29b-1-5p, mmu-miR-29b-3p, mmu-miR-301a-3p, mmu-miR-301b-3p,
mmu-miR-3057-5p, mmu-miR-3066-5p, mmu-miR-3069-3p, mmu-miR-3071-5p, mmu-miR-3093-3p, mmu-miR-3095-3p, mmu-miR-3097-3p, mmu-miR-30a-5p, mmu-miR-30c-5p, mmu-miR-30e-5p, mmu-miR-31-5p, mmu-miR-3105-5p, mmu-miR-3106-5p, mmu-miR-3113-5p, mmu-miR-324-3p, mmu-miR-325-3p, mmu-miR-329-3p, mmu-miR-329-5p, mmu-miR-33-5p, mmu-miR-335-3p, mmu-miR-340-5p, mmu-miR-344d-3p, mmu-miR-344e-3p, mmu-miR-3473a, mmu-miR-3473c,
mmu-miR-3473d, mmu-miR-34b-5p, mmu-miR-3572-3p, mmu-miR-362-3p, mmu-miR-362-5p, mmu-miR-375-3p, mmu-miR-381-3p, mmu-miR-3961, mmu-miR-409-5p, mmu-miR-410-3p, mmu-miR-425-5p, mmu-miR-434-3p, mmu-miR-450b-5p, mmu-miR-451a, mmu-miR-452-5p, mmu-miR-453, mmu-miR-466a-5p, mmu-miR-466d-5p, mmu-miR-466e-5p, mmu-miR-466f-3p, mmu-miR-466g, mmu-miR-466i-3p, mmu-miR-466i-5p, mmu-miR-466k, mmu-miR-466l-5p,
mmu-miR-466p-5p, mmu-miR-466q, mmu-miR-467f, mmu-miR-488-3p, mmu-miR-495-3p, mmu-miR-499-5p, mmu-miR-5098, mmu-miR-5101, mmu-miR-511-3p, mmu-miR-5110, mmu-miR-5119, mmu-miR-5127, mmu-miR-539-3p, mmu-miR-539-5p, mmu-miR-541-5p, mmu-miR-543-3p, mmu-miR-544-5p, mmu-miR-590-3p, mmu-miR-6365, mmu-miR-669b-5p, mmu-miR-669c-3p, mmu-miR-669g, mmu-miR-674-5p, mmu-miR-684, mmu-miR-7013-3p,
mmu-miR-706, mmu-miR-7073-3p, mmu-miR-712-5p, mmu-miR-717, mmu-miR-721, mmu-miR-7214-5p, mmu-miR-7234-5p, mmu-miR-743a-3p, mmu-miR-743b-3p, mmu-miR-744-5p, mmu-miR-758-3p, mmu-miR-762, mmu-miR-7b-5p, mmu-miR-877-5p, mmu-miR-882, mmu-miR-9-5p, mmu-miR-93-5p
